# endocardial lining

Organism: Mus musculus
Source: Alliance of Genome Resources curated wild-type expression
Aspect: anatomical structure

Genes expressed here (204):
- Ackr5: (TS22, RNA in situ) PMID:35364055
- Acta2: (TS17, immunohistochemistry) PMID:18570254
- Adamts1: (TS15, immunohistochemistry) PMID:16691565
- Adamts5: (TS22, RNA in situ) PMID:35364055
- Adcy4: (TS22, RNA in situ) PMID:35364055
- Adgrg6: (TS20, knock-in reporter) PMID:31215653; (TS19, RNA in situ) PMID:37566066; 5 more
- Aff1: (TS17, RNA in situ) PMID:9365243
- Anxa5: (TS22, RNA in situ) PMID:35364055
- Aopep: (TS22, RNA in situ) PMID:35364055
- Aplp2: (TS22, RNA in situ) PMID:35364055
- Ar: (TS20, immunohistochemistry) PMID:28806941
- Arid3b: (TS17, RNA in situ) PMID:25336743
- Asb4: (TS15, RNA in situ) PMID:17636018
- Bgn: (TS22, RNA in situ) PMID:35364055; (TS23, RNA in situ) PMID:12799472; 3 more
- Bmp3: (TS22, RNA in situ) PMID:35364055
- Bmx: (TS28, RNA in situ) PMID:9323053
- Brwd1: (TS20, immunohistochemistry) PMID:12889071
- Ca2: (TS19, immunohistochemistry) PMID:9084825; (TS17, immunohistochemistry) PMID:9084825
- Calm2: (TS22, RNA in situ) PMID:35364055
- Ccl11: (TS20, immunohistochemistry) PMID:9365121
- Ccm2l: (TS15, knock-in reporter) PMID:22898778; (TS19, knock-in reporter) PMID:22898778; 3 more
- Ccn1: (TS22, RNA in situ) PMID:35364055
- Cd2ap: (TS19, immunohistochemistry) PMID:18177421
- Cd44: (TS15, immunohistochemistry) PMID:7507029
- Cd96: (TS16, RNA in situ) PMID:17847009
- Cdh11: (TS22, RNA in situ) PMID:35364055
- Cdh5: (TS22, RNA in situ) PMID:35364055; (TS25, RNA in situ) PMID:8555485
- Cdkn1b: (TS19, immunohistochemistry) PMID:11218061; (TS21, immunohistochemistry) PMID:27580238; 2 more
- Cdkn1c: (TS19, immunohistochemistry) PMID:11218061; (TS17, immunohistochemistry) PMID:11218061; 1 more
- Cgnl1 (cingulin-like 1): (TS22, RNA in situ) PMID:35364055
- Cited4: (TS15, RNA in situ) PMID:12504852
- Col18a1: (TS22, RNA in situ) PMID:35364055
- Col6a1: (TS22, RNA in situ) PMID:35364055
- Coro1b: (TS19, immunohistochemistry) PMID:23562652; (TS20, immunohistochemistry) PMID:23562652; 1 more
- Crip2: (TS19, immunohistochemistry) PMID:21601656; (TS15, immunohistochemistry) PMID:21601656
- Ctnna1: (TS15, immunohistochemistry) PMID:8821035
- Ctnnb1: (TS15, immunohistochemistry) PMID:8821035
- Cxcl2: (TS19, immunohistochemistry) PMID:11444905
- Cxcr2: (TS19, immunohistochemistry) PMID:11444905; (TS20, immunohistochemistry) PMID:11444905
- Cxcr4: (TS22, RNA in situ) PMID:35364055
- Cyp26a1: (TS18, RNA in situ) PMID:11520679; (TS16, RNA in situ) PMID:11520679
- Dchs1: (TS27, immunohistochemistry) PMID:26258302; (TS21, RNA in situ) PMID:26258302; 7 more
- Dhh: (TS23, RNA in situ) PMID:32151560
- Dkk1: (TS16, RNA in situ) PMID:10495270
- Ece1 (endothelin converting enzyme 1): (TS22, RNA in situ) PMID:35364055
- Edil3 (EGF-like repeats and discoidin I-like domains 3): (TS19, RNA in situ) PMID:14648841; (TS15, RNA in situ) PMID:14648841
- Edn1: (TS21, RNA in situ) PMID:8575440; (TS19, RNA in situ) PMID:7615798; 5 more
- Ednrb: (TS15, RNA in situ) PMID:25050930
- Efnb2: (TS15, knock-in reporter) PMID:11880349
- Egfl7: (TS22, RNA in situ) PMID:18694565; (TS22, RNA in situ) PMID:35364055; 2 more
- Ehd3: (TS22, RNA in situ) PMID:35364055
- Elf4: (TS22, immunohistochemistry) PMID:21350194
- Elk3: (TS22, RNA in situ) PMID:35364055
- Emcn: (TS15, immunohistochemistry) PMID:37492967; (TS25, immunohistochemistry) PMID:33373688
- Emilin1: (TS15, RNA in situ) PMID:12475644; (TS17, RNA in situ) PMID:12475644
- Enc1: (TS22, RNA in situ) PMID:35364055
- Eng: (TS21, immunohistochemistry) PMID:33373688; (TS26, immunohistochemistry) PMID:27580238; 4 more
- Entpd1 (ectonucleoside triphosphate diphosphohydrolase 1): (TS22, RNA in situ) PMID:35364055
- Ephb1: (TS15, RNA in situ) PMID:11403717
- Ephb2: (TS15, RNA in situ) PMID:11403717
- Ephb4: (TS15, RNA in situ) PMID:11403717; (TS16, knock-in reporter) PMID:10518221
- Epor: (TS20, immunohistochemistry) PMID:11807041
- Erbb2: (TS17, immunohistochemistry) PMID:8643489
- Erbb3: (TS17, immunohistochemistry) PMID:8643489
- Erbb4: (TS17, immunohistochemistry) PMID:8643489
- Erg: (TS15, immunohistochemistry) PMID:39253784
- Ets1: (TS22, RNA in situ) PMID:35364055; (TS18, RNA in situ) PMID:8179996
- F2r: (TS15, knock-in reporter) PMID:20152175; (TS17, RNA in situ) PMID:8291612; 4 more
- Fbln1: (TS15, immunohistochemistry) PMID:16691565; (TS17, RNA in situ) PMID:8850569; 1 more
- Fbn1: (TS17, RNA in situ) PMID:7744963
- Fgfr2: (TS20, RNA in situ) PMID:1315677; (TS15, RNA in situ) PMID:1315677
- Flrt2: (TS22, RNA in situ) PMID:35364055
- Flt1: (TS17, RNA in situ) PMID:11290292; (TS22, RNA in situ) PMID:35364055
- Fn1: (TS20, RNA in situ) PMID:12663486; (TS15, RNA in situ) PMID:12663486; 3 more
- Foxc1: (TS19, immunohistochemistry) PMID:38580085; (TS17, immunohistochemistry) PMID:38580085; 2 more
- Foxc2: (TS17, immunohistochemistry) PMID:38580085; (TS19, immunohistochemistry) PMID:38580085; 1 more
- Foxo1: (TS19, knock-in reporter) PMID:21397048
- Gas1: (TS15, RNA in situ) PMID:11356029
- Gata4: (TS16, RNA in situ) PMID:8045339; (TS20, knock-in reporter) PMID:30530745; 1 more
- Gja4: (TS28, immunohistochemistry) PMID:9285645
- Gmds: (TS22, RNA in situ) PMID:35364055
- H19: (TS24, RNA in situ) PMID:31678627; (TS20, RNA in situ) PMID:31678627
- Hand2: (TS19, RNA in situ) PMID:36620995; (TS15, RNA in situ) PMID:20882677; 1 more
- Hdac7: (TS22, RNA in situ) PMID:35364055
- Hey2: (TS15, RNA in situ) PMID:32035085
- Hip1: (TS22, RNA in situ) PMID:35364055
- Hsp90b1: (TS17, immunohistochemistry) PMID:9363855; (TS15, immunohistochemistry) PMID:9363855
- Hspg2: (TS17, immunohistochemistry) PMID:12142349; (TS17, immunohistochemistry) PMID:9337134
- Hyal2: (TS22, immunohistochemistry) PMID:28196902
- Id2: (TS22, RNA in situ) PMID:35364055
- Igf2r (insulin-like growth factor 2 receptor): (TS22, RNA in situ) PMID:35364055
- Inka1: (TS15, knock-in reporter) PMID:20175189
- Irx5: (TS20, RNA in situ) PMID:10926765; (TS20, RNA in situ) PMID:11520674; 1 more
- Irx6: (TS20, RNA in situ) PMID:11520674; (TS17, RNA in situ) PMID:11520674
- Isl1: (TS18, immunohistochemistry) PMID:17947796
- Itga5 (integrin alpha 5 (fibronectin receptor alpha)): (TS22, RNA in situ) PMID:35364055
- Itga6: (TS20, RNA in situ) PMID:8573717
- Itgal: (TS19, immunohistochemistry) PMID:20069263
- Itgam (integrin alpha M): (TS19, immunohistochemistry) PMID:20069263
- Itgax: (TS19, immunohistochemistry) PMID:20069263
- Itgb2: (TS17, immunohistochemistry) PMID:20069263; (TS19, immunohistochemistry) PMID:20069263; 1 more
- Jarid2: (TS25, immunohistochemistry) PMID:22110129
- Kcnk3: (TS17, immunohistochemistry) PMID:16145663
- Kdr: (TS23, RNA in situ) PMID:7647376; (TS17, immunohistochemistry) PMID:27794491; 7 more
- Kitl (kit ligand): (TS22, RNA in situ) PMID:35364055
- Kmt2d: (TS20, immunohistochemistry) PMID:26932671
- Lamb1 (laminin B1): (TS20, RNA in situ) PMID:8359228
- Lamc1: (TS20, RNA in situ) PMID:8359228
- Lgals1: (TS22, RNA in situ) PMID:35364055
- Lrp2: (TS20, immunohistochemistry) PMID:26822476; (TS21, immunohistochemistry) PMID:26822476
- Lyve1: (TS15, immunohistochemistry) PMID:18570254; (TS19, immunohistochemistry) PMID:22753134; 2 more
- Matn1: (TS16, immunohistochemistry) PMID:11102754
- Matr3: (TS19, knock-in reporter) PMID:25574029
- Mecom: (TS22, RNA in situ) PMID:35364055
- Meis1: (TS17, RNA in situ) PMID:39691060
- Meis2: (TS17, RNA in situ) PMID:39691060
- Mest: (TS19, RNA in situ) PMID:12242721
- Mir125b-1: (TS28, RNA in situ) PMID:21643937
- Mir125b-2: (TS28, RNA in situ) PMID:21643937
- Mir126a: (TS22, RNA in situ) PMID:18694565
- Mir199a-1: (TS28, RNA in situ) PMID:21643937
- Mir199a-2: (TS28, RNA in situ) PMID:21643937
- Mkx: (TS15, RNA in situ) PMID:16824806
- Mmp2: (TS15, immunohistochemistry) PMID:16691565
- Mmrn2 (multimerin 2): (TS15, RNA in situ) PMID:14996434; (TS21, RNA in situ) PMID:14996434; 6 more
- Msn: (TS22, RNA in situ) PMID:35364055
- Msx1: (TS15, RNA in situ) PMID:2565810; (TS15, RNA in situ) PMID:14648841; 1 more
- Myh10: (TS15, immunohistochemistry) PMID:9842715
- Myh9 (myosin, heavy polypeptide 9, non-muscle): (TS15, immunohistochemistry) PMID:9842715
- Nf2: (TS18, immunohistochemistry) PMID:8930405
- Nfil3: (TS22, RNA in situ) PMID:35364055
- Nid1: (TS20, RNA in situ) PMID:8359228; (TS22, RNA in situ) PMID:35364055
- Nkx2-5: (TS23, RNA in situ) PMID:23314057
- Nos3: (TS22, RNA in situ) PMID:35364055; (TS15, RNA in situ) PMID:18556578
- Notch1: (TS17, immunohistochemistry) PMID:21402699; (TS20, immunohistochemistry) PMID:21402699
- Notch4: (TS15, RNA in situ) PMID:9189758
- Nrg1: (TS20, RNA in situ) PMID:9342050; (TS17, RNA in situ) PMID:8643489; 1 more
- Nrg2: (TS15, RNA in situ) PMID:9168115
- Nrp1: (TS20, immunohistochemistry) PMID:10409677; (TS23, immunohistochemistry) PMID:22025255; 1 more
- Nsun2: (TS15, RNA in situ) PMID:23816522
- Nucb2: (TS22, RNA in situ) PMID:35364055
- Or52e19b: (TS20, immunohistochemistry) PMID:26116001
- Pald1 (phosphatase domain containing, paladin 1): (TS22, knock-in reporter) PMID:22354871
- Palmd: (TS22, RNA in situ) PMID:35364055
- Pbx1: (TS15, immunohistochemistry) PMID:18849531
- Pdgfrb (platelet derived growth factor receptor, beta polypeptide): (TS18, RNA in situ) PMID:8018985
- Pdlim7: (TS26, knock-in reporter) PMID:24278323
- Pecam1: (TS20, immunohistochemistry) PMID:18570254; (TS20, immunohistochemistry) PMID:27580238; 15 more
- Piezo1: (TS17, knock-in reporter) PMID:24958852
- Pitx2: (TS23, immunohistochemistry) PMID:25896281; (TS27, immunohistochemistry) PMID:25896281; 4 more
- Plpp1: (TS22, RNA in situ) PMID:35364055
- Plvap: (TS23, immunohistochemistry) PMID:22025255; (TS28, immunohistochemistry) PMID:37774966; 8 more
- Popdc2 (popeye domain containing 2): (TS17, knock-in reporter) PMID:18189275
- Ppm1l (protein phosphatase 1 (formerly 2C)-like): (TS19, knock-in reporter) PMID:27680501
- Prkch: (TS22, RNA in situ) PMID:35364055
- Prrx1: (TS20, RNA in situ) PMID:7577675
- Prss50: (TS24, immunohistochemistry) PMID:29842883; (TS26, immunohistochemistry) PMID:29842883; 1 more
- Ptprm: (TS20, knock-in reporter) PMID:12895029; (TS15, knock-in reporter) PMID:12895029
- Ramp2: (TS22, RNA in situ) PMID:35364055
- Rapgef5: (TS22, RNA in situ) PMID:31163262; (TS23, RNA in situ) PMID:31163262
- Rarb: (TS22, RNA in situ) PMID:35364055
- Rasip1 (Ras interacting protein 1): (TS23, RNA in situ) PMID:19272373; (TS15, RNA in situ) PMID:19272373
- Rnf20: (TS19, immunohistochemistry) PMID:38038666
- Runx2: (TS19, RNA in situ) PMID:14648841; (TS15, RNA in situ) PMID:14648841
- S100a10: (TS22, RNA in situ) PMID:35364055
- S100a16: (TS22, RNA in situ) PMID:35364055
- Sall1 (spalt like transcription factor 1): (TS19, knock-in reporter) PMID:16790473
- Scn1b: (TS22, RNA in situ) PMID:35364055
- Sema6d (sema domain, transmembrane domain (TM), and cytoplasmic domain, (semaphorin) 6D): (TS17, RNA in situ) PMID:14977921
- Setdb1: (TS25, immunohistochemistry) PMID:22110129
- Sgpl1: (TS20, immunohistochemistry) PMID:23041657
- She (src homology 2 domain-containing transforming protein E): (TS22, RNA in situ) PMID:35364055
- Slc8a1: (TS15, immunohistochemistry) PMID:11458386
- Smad1 (SMAD family member 1): (TS21, immunohistochemistry) PMID:25300579
- Smad2: (TS15, RNA in situ) PMID:9566949
- Smad5: (TS21, immunohistochemistry) PMID:25300579
- Smad6: (TS15, RNA in situ) PMID:17460765
- Smad9: (TS21, immunohistochemistry) PMID:25300579
- Snai2: (TS17, immunohistochemistry) PMID:21597012
- Snrk: (TS22, RNA in situ) PMID:12234663; (TS20, RNA in situ) PMID:12234663; 1 more
- Sox17 (SRY (sex determining region Y)-box 17): (TS28, immunohistochemistry) PMID:24418654; (TS26, immunohistochemistry) PMID:24418654
- Sox9: (TS20, RNA in situ) PMID:9119111; (TS19, RNA in situ) PMID:9119111
- St6gal1 (beta galactoside alpha 2,6 sialyltransferase 1): (TS22, RNA in situ) PMID:35364055
- Stab1 (stabilin 1): (TS20, RNA in situ) PMID:15907457; (TS17, RNA in situ) PMID:15907457; 1 more
- Tagln2: (TS22, RNA in situ) PMID:35364055; (TS15, RNA in situ) PMID:12049783
- Tal1: (TS20, immunohistochemistry) PMID:8118024; (TS17, immunohistochemistry) PMID:8118024
- Tbx20: (TS17, immunohistochemistry) PMID:21633169
- Tek: (TS15, RNA in situ) PMID:9683559; (TS15, RNA in situ) PMID:10894163; 7 more
- Tgfb1: (TS15, RNA in situ) PMID:12815630; (TS19, RNA in situ) PMID:12815630; 2 more
- Tgfb2: (TS20, immunohistochemistry) PMID:11830573; (TS15, RNA in situ) PMID:12815630
- Tgfbr1: (TS15, RNA in situ) PMID:9879710; (TS20, RNA in situ) PMID:9879710
- Tgfbr2: (TS20, RNA in situ) PMID:9879710; (TS15, RNA in situ) PMID:9879710
- Thbd (thrombomodulin): (TS15, knock-in reporter) PMID:8681807; (TS26, immunohistochemistry) PMID:28306049; 1 more
- Tie1 (tyrosine kinase with immunoglobulin-like and EGF-like domains 1): (TS22, RNA in situ) PMID:7647376; (TS22, RNA in situ) PMID:35364055; 3 more
- Tmod3: (TS22, RNA in situ) PMID:35364055
- Tmsb4x: (TS15, RNA in situ) PMID:8634336
- Twist1: (TS17, RNA in situ) PMID:23555309
- Vcan: (TS15, immunohistochemistry) PMID:16691565
- Vegfa: (TS15, immunohistochemistry) PMID:15459110
- Vwf: (TS20, RNA in situ) PMID:10926765
- Wasf2: (TS15, immunohistochemistry) PMID:12879075
- Zeb2: (TS22, RNA in situ) PMID:35364055; (TS20, RNA in situ) PMID:16957952
- Zfpm1: (TS19, RNA in situ) PMID:14648841
- Zfpm2: (TS17, RNA in situ) PMID:17274974

Further genes annotated to more specific terms (57):
- Aplnr (apelin receptor)
- Bcl2a1a (B cell leukemia/lymphoma 2 related protein A1a)
- C3 (complement component 3)
- Ccn2 (cellular communication network factor 2)
- Cdh1 (cadherin 1)
- Cdh2 (cadherin 2)
- Cemip2 (cell migration inducing hyaluronidase 2)
- Cenpu (centromere protein U)
- Chd4 (chromodomain helicase DNA binding protein 4)
- Crabp2 (cellular retinoic acid binding protein II)
- Cxcl12 (C-X-C motif chemokine ligand 12)
- Dll4 (delta like canonical Notch ligand 4)
- Epha4 (Eph receptor A4)
- Epha7 (Eph receptor A7)
- Esam (endothelial cell-specific adhesion molecule)
- Fam124b (family with sequence similarity 124, member B)
- Fzd2 (frizzled class receptor 2)
- Gata2 (GATA binding protein 2)
- Gata5 (GATA binding protein 5)
- Gata6 (GATA binding protein 6)
- Glis1 (GLIS family zinc finger 1)
- Hapln1 (hyaluronan and proteoglycan link protein 1)
- Has1 (hyaluronan synthase 1)
- Has2 (hyaluronan synthase 2)
- Has3 (hyaluronan synthase 3)
- Hmgn2 (high mobility group nucleosomal binding domain 2)
- Insr (insulin receptor)
- Itgb1 (integrin beta 1 (fibronectin receptor beta))
- Jag1 (jagged 1)
- Kcne1 (potassium voltage-gated channel, Isk-related subfamily, member 1)
- Klf13 (Kruppel-like transcription factor 13)
- Klf2 (Kruppel-like transcription factor 2 (lung))
- Lef1 (lymphoid enhancer binding factor 1)
- Map3k3 (mitogen-activated protein kinase kinase kinase 3)
- Mef2c (myocyte enhancer factor 2C)
- Mib1 (MIB E3 ubiquitin protein ligase 1)
- Mir503hg (Mir503, Mir351, and Mir322 host gene)
- Mkln1 (muskelin 1, intracellular mediator containing kelch motifs)
- Msln (mesothelin)
- Nfatc1 (nuclear factor of activated T cells, cytoplasmic, calcineurin dependent 1)
- Notch2 (notch 2)
- Npr3 (natriuretic peptide receptor 3)
- Ostf1 (osteoclast stimulating factor 1)
- Pcdh1 (protocadherin 1)
- Plekhg5 (pleckstrin homology and RhoGEF domain containing G5)
- Postn (periostin, osteoblast specific factor)
- Runx1 (runt related transcription factor 1)
- Snai1 (snail family zinc finger 1)
- Spire2 (spire type actin nucleation factor 2)
- Srsf10 (serine and arginine-rich splicing factor 10)
- Tgfb3 (transforming growth factor, beta 3)
- Tll1 (tolloid-like)
- Tnc (tenascin C)
- Wnt2 (WNT family member 2)
- Wnt4 (WNT family member 4)
- Wnt9b (WNT family member 9B)
- Wt1 (WT1 transcription factor)

Identifier: EMAPA:32686
Parent terms: part of heart
Child terms with annotated genes: common atrial chamber endocardial lining (26); primitive ventricle endocardial lining (49); interventricular septum endocardial lining (6); atrium endocardial lining (51); ventricle endocardial lining (60); bulbus cordis endocardial lining (5); atrioventricular canal endocardial lining (25)
